# Acrogeria ORPHA:2500

Organism: Homo sapiens
Source: Enrichr library Orphanet Augmented 2021
Set type: genes associated with a disease
Resource: http://www.orphadata.org/

Genes (101):
HMCN1, PDGFRB, COL4A1, EDNRA, SRPX2, FBLN1, POSTN, ADAM33, FBLN2, NFATC4, LAMA4, FAP, DCN, MMP2, ASPN, NID2, ADAMTSL1, COL6A1, CCN4, COL1A2, SSC5D, FAT4, KCNJ8, SLIT3, FIBIN,
MFAP4, COL1A1, PRKG1, TEK, COL6A3, MRGPRF, C1R, C1QTNF5, TIMP3, DDR2, C1S, COL15A1, BOC, SOD3, ACTA2, HTRA1, PODN, FRZB, DPT, FBXL7, NNMT, MXRA8, MEDAG, TMEM47, LMOD1,
CXCL12, PCOLCE, IGFBP5, VCAM1, BGN, LAMA2, FSTL1, ISLR, LUM, GJA1, COL16A1, ANGPTL2, GLT8D2, FNDC1, ADAMTS12, SULF1, ADAMTS2, THBS2, MXRA5, ANTXR1, COL3A1, ADGRL4, PAMR1, THY1, PARVA,
ADAMTS5, PDGFRA, COL12A1, SVEP1, COL4A2, PTPN21, MYOCD, SNAI2, PRRX1, SLIT2, COL5A2, CDH11, COL6A2, FN1, PCDH18, PDZRN3, FMOD, EFEMP1, CCDC80, CALD1, OLFML3, CCN2, LOX, COL14A1, FBN1,
COL5A1
